Calocitta formosa: curated Gene Ontology annotations
Source: UniProt-GOA
Evidence codes: ISS sequence or structural similarity

mitochondrial inner membrane (cellular component, GO:0005743)
- MT-CYB (Cytochrome b): located in, ISS
